RING1 (ring finger protein 1) (part 1 of 4)
Homo sapiens, TFLink, small- and large-scale evidence

Targets (13177):
AAAS, AACS, AADAT, AAGAB, AAK1, AAMDC, AANAT, AAR2, AARD, AARS1, AARS2, AARSD1, AASDH, AASDHPPT, AASS, AATF, ABAT, ABCA1, ABCA13, ABCA2, ABCA3, ABCA4, ABCA5, ABCA7, ABCA8,
ABCB1, ABCB10, ABCB4, ABCB6, ABCB8, ABCB9, ABCC1, ABCC10, ABCC11, ABCC12, ABCC3, ABCC4, ABCC5, ABCC6, ABCC8, ABCC9, ABCD3, ABCD4, ABCE1, ABCF1, ABCF2, ABCF3, ABCG1, ABCG4, ABHD10,
ABHD12, ABHD12B, ABHD14A, ABHD14A-ACY1, ABHD14B, ABHD15, ABHD16A, ABHD17A, ABHD17B, ABHD17C, ABHD2, ABHD3, ABHD5, ABHD6, ABI2, ABI3BP, ABITRAM, ABL1, ABL2, ABLIM1, ABLIM2, ABLIM3, ABR, ABRACL, ABRAXAS2,
ABT1, ABTB1, ABTB2, ABTB3, ACAA1, ACACA, ACACB, ACAD10, ACAD11, ACAD8, ACADL, ACADM, ACADS, ACADSB, ACAN, ACAP2, ACAP3, ACAT1, ACAT2, ACBD3, ACBD4, ACBD5, ACBD6, ACBD7, ACCS,
ACD, ACE, ACER2, ACER3, ACHE, ACIN1, ACKR1, ACKR2, ACKR3, ACKR5, ACLY, ACO2, ACOT11, ACOT12, ACOT13, ACOT2, ACOT7, ACOT8, ACOT9, ACOX1, ACOX2, ACOX3, ACOXL, ACP1, ACP2,
ACP5, ACP6, ACP7, ACSBG1, ACSBG2, ACSF2, ACSF3, ACSL1, ACSL3, ACSL6, ACSS1, ACSS2, ACSS3, ACTB, ACTC1, ACTG1, ACTG2, ACTL6A, ACTL6B, ACTMAP, ACTN1, ACTN2, ACTN3, ACTN4, ACTR10,
ACTR1A, ACTR2, ACTR3, ACTR3B, ACTR3C, ACTR5, ACTR6, ACTR8, ACVR1B, ACVR1C, ACVR2A, ACVR2B, ACVRL1, ACY1, ACY3, ACYP1, ACYP2, ADA, ADA2, ADAD1, ADAD2, ADAM10, ADAM11, ADAM12, ADAM15,
ADAM17, ADAM18, ADAM19, ADAM2, ADAM23, ADAM28, ADAM30, ADAM32, ADAM9, ADAMTS1, ADAMTS10, ADAMTS12, ADAMTS13, ADAMTS14, ADAMTS16, ADAMTS17, ADAMTS18, ADAMTS19, ADAMTS2, ADAMTS20, ADAMTS3, ADAMTS6, ADAMTS7, ADAMTS9, ADAMTSL1,
ADAMTSL2, ADAMTSL3, ADAMTSL4, ADAMTSL5, ADAP1, ADAP2, ADAR, ADARB1, ADARB2, ADAT1, ADAT2, ADAT3, ADCK1, ADCK2, ADCY1, ADCY10, ADCY2, ADCY3, ADCY4, ADCY5, ADCY6, ADCY7, ADCY9, ADCYAP1, ADCYAP1R1,
ADD1, ADD2, ADD3, ADGB, ADGRA1, ADGRA2, ADGRA3, ADGRB2, ADGRD1, ADGRD2, ADGRE2, ADGRE3, ADGRE5, ADGRF1, ADGRF2P, ADGRF3, ADGRG1, ADGRG5, ADGRG6, ADGRL1, ADGRL4, ADGRV1, ADH5, ADHFE1, ADI1,
ADIG, ADIPOR2, ADK, ADM, ADNP, ADO, ADORA1, ADORA2A, ADPGK, ADPRH, ADPRM, ADPRS, ADRA1A, ADRA1D, ADRA2A, ADRA2C, ADRB1, ADRB3, ADSL, ADSS1, ADTRP, AEBP2, AEN, AFAP1, AFAP1L1,
AFAP1L2, AFDN, AFF1, AFF3, AFF4, AFG1L, AFG2A, AFG3L2, AFMID, AFTPH, AGA, AGAP1, AGAP2, AGAP3, AGAP5, AGBL1, AGBL2, AGBL3, AGBL5, AGER, AGFG2, AGGF1, AGK, AGL, AGMO,
AGO1, AGO2, AGO3, AGO4, AGPAT1, AGPAT3, AGPAT4, AGPAT5, AGPS, AGRN, AGT, AGTPBP1, AGTR1, AGTRAP, AGXT, AGXT2, AHCTF1, AHCY, AHCYL1, AHI1, AHNAK, AHNAK2, AHRR, AHSA1, AHSA2P,
AHSG, AHSP, AIDA, AIF1L, AIFM2, AIG1, AIM2, AIMP1, AIMP2, AIRE, AIRIM, AJUBA, AK2, AK3, AK4, AK5, AK6, AK7, AK8, AK9, AKAIN1, AKAP1, AKAP10, AKAP11, AKAP12,
AKAP13, AKAP19, AKAP3, AKAP5, AKAP6, AKAP7, AKAP8, AKAP8L, AKAP9, AKIP1, AKIRIN1, AKIRIN2, AKNA, AKR1A1, AKR1B1, AKR1B10, AKR1B15, AKR1C1, AKR1D1, AKR1E2, AKR7A2, AKR7L, AKT1, AKT1S1, AKT2,
AKT3, AKTIP, ALAD, ALAS1, ALCAM, ALDH18A1, ALDH1A1, ALDH1A2, ALDH1A3, ALDH1B1, ALDH1L1, ALDH1L2, ALDH3A2, ALDH3B2, ALDH4A1, ALDH5A1, ALDH6A1, ALDH7A1, ALDH9A1, ALDOA, ALDOC, ALG1, ALG11, ALG14, ALG2,
ALG3, ALG5, ALG6, ALG8, ALG9, ALK, ALKAL1, ALKAL2, ALKBH1, ALKBH2, ALKBH3, ALKBH4, ALKBH5, ALKBH6, ALKBH7, ALKBH8, ALMS1, ALOX12, ALOX12B, ALOX15, ALOX5, ALOXE3, ALPG, ALPK2, ALPK3,
ALPL, ALPP, ALS2, ALS2CL, ALX1, ALYREF, AMACR, AMBP, AMD1, AMDHD1, AMER3, AMFR, AMIGO2, AMMECR1, AMMECR1L, AMN, AMN1, AMOT, AMOTL1, AMOTL2, AMPD2, AMPD3, AMPH, AMT, AMZ1,
AMZ2, ANAPC10, ANAPC11, ANAPC13, ANAPC15, ANAPC16, ANAPC2, ANAPC4, ANAPC5, ANAPC7, ANG, ANGEL1, ANGEL2, ANGPTL2, ANGPTL4, ANGPTL6, ANGPTL7, ANK1, ANK2, ANK3, ANKAR, ANKDD1A, ANKDD1B, ANKEF1, ANKFN1,
ANKFY1, ANKH, ANKHD1, ANKHD1-EIF4EBP3, ANKIB1, ANKK1, ANKLE2, ANKMY1, ANKMY2, ANKRA2, ANKRD10, ANKRD11, ANKRD12, ANKRD13A, ANKRD13B, ANKRD13C, ANKRD13C-DT, ANKRD13D, ANKRD16, ANKRD17, ANKRD18A, ANKRD18B, ANKRD2, ANKRD20A2P, ANKRD20A4P,
ANKRD20A8P, ANKRD24, ANKRD27, ANKRD28, ANKRD29, ANKRD31, ANKRD34A, ANKRD35, ANKRD36, ANKRD36B, ANKRD36C, ANKRD37, ANKRD40CL, ANKRD44, ANKRD46, ANKRD49, ANKRD52, ANKRD53, ANKRD54, ANKRD55, ANKRD6, ANKRD60, ANKRD62, ANKRD63, ANKRD66,
ANKRD7, ANKRD9, ANKS1A, ANKS1B, ANKS3, ANKS6, ANKZF1, ANLN, ANO1, ANO10, ANO2, ANO3, ANO4, ANO7, ANP32A, ANP32B, ANP32E, ANPEP, ANTKMT, ANTXR1, ANTXR2, ANTXRL, ANXA11, ANXA2, ANXA2R,
ANXA3, ANXA4, ANXA6, ANXA8, ANXA8L1, ANXA9, AOAH, AOC1, AOPEP, AP1AR, AP1B1, AP1G1, AP1G2, AP1M1, AP1M2, AP1S1, AP1S2, AP1S3, AP2A2, AP2B1, AP2M1, AP2S1, AP3B1, AP3B2, AP3D1,
AP3M1, AP3M2, AP3S1, AP3S2, AP4B1, AP4E1, AP4S1, AP5M1, AP5S1, AP5Z1, APAF1, APBA1, APBA2, APBA3, APBB1, APBB1IP, APBB2, APBB3, APC, APC2, APCDD1, APCDD1L, APEH, APEX1, APH1A,
APH1B, API5, APIP, APLP1, APLP2, APMAP, APOA4, APOBEC2, APOBEC3B, APOBEC3D, APOBEC3F, APOBEC3G, APOBEC3H, APOBEC4, APOC1, APOC2, APOC3, APOH, APOL1, APOL4, APOLD1, APOM, APP, APPBP2, APPL1,
APPL2, APRT, APTX, AQP10, AQP11, AQP3, AQP4, AQP5, AQP6, AQP7, AQP8, AQR, ARAP1, ARAP2, ARAP3, ARB2A, ARCN1, AREG, AREL1, ARF1, ARF3, ARF4, ARF5, ARF6, ARFGAP2,
ARFGAP3, ARFGEF1, ARFGEF2, ARFGEF3, ARFIP1, ARFIP2, ARFRP1, ARG2, ARGLU1, ARHGAP1, ARHGAP11A, ARHGAP11B, ARHGAP12, ARHGAP17, ARHGAP18, ARHGAP20, ARHGAP21, ARHGAP22, ARHGAP23, ARHGAP24, ARHGAP25, ARHGAP26, ARHGAP28, ARHGAP29, ARHGAP32,
ARHGAP33, ARHGAP4, ARHGAP40, ARHGAP42, ARHGAP44, ARHGAP45, ARHGAP5, ARHGAP9, ARHGDIA, ARHGDIG, ARHGEF1, ARHGEF10, ARHGEF10L, ARHGEF11, ARHGEF12, ARHGEF15, ARHGEF16, ARHGEF17, ARHGEF18, ARHGEF19, ARHGEF2, ARHGEF25, ARHGEF26, ARHGEF28, ARHGEF3,
ARHGEF33, ARHGEF37, ARHGEF38, ARHGEF39, ARHGEF4, ARHGEF40, ARHGEF7, ARHGEF9, ARID1A, ARID1B, ARID2, ARID3A, ARID3B, ARID3C, ARID4A, ARID4B, ARID5A, ARID5B, ARIH1, ARIH2, ARIH2OS, ARK2C, ARK2N, ARL1, ARL10,
ARL13B, ARL14EP, ARL15, ARL16, ARL2, ARL2-SNX15, ARL2BP, ARL3, ARL4A, ARL4C, ARL5B, ARL6, ARL6IP1, ARL6IP4, ARL6IP5, ARL6IP6, ARL8A, ARL8B, ARLN, ARMC10, ARMC2, ARMC3, ARMC5, ARMC6, ARMC7,
ARMC8, ARMC9, ARMCX2, ARMCX3, ARMCX4, ARMCX6, ARMH1, ARMH3, ARMH4, ARMS2, ARNT, ARNT2, ARPC1A, ARPC1B, ARPC2, ARPC5, ARPC5L, ARPIN, ARPIN-AP3S2, ARPP19, ARPP21, ARRB1, ARRB2, ARRDC1, ARRDC2,
ARRDC3, ARRDC4, ARSA, ARSD, ARSG, ARSI, ARSK, ART5, ARV1, ARVCF, ASAH1, ASAH2B, ASAP1, ASAP2, ASAP3, ASB1, ASB13, ASB16, ASB18, ASB2, ASB3, ASB6, ASB7, ASB8, ASCC1,
ASCC2, ASCL3, ASCL5, ASDURF, ASF1B, ASGR2, ASH1L, ASH2L, ASIC1, ASIC2, ASL, ASMT, ASMTL, ASNS, ASNSD1, ASPA, ASPG, ASPH, ASPHD1, ASPHD2, ASPM, ASPN, ASPRV1, ASPSCR1, ASRGL1,
ASS1, ASTE1, ASTL, ASTN1, ASTN2, ASXL1, ASXL2, ASXL3, ASZ1, ATAD1, ATAD2, ATAD2B, ATAD3A, ATAD3B, ATAD5, ATAT1, ATCAY, ATE1, ATF1, ATF2, ATF3, ATF4, ATF5, ATF6B, ATF7,
ATF7-NPFF, ATF7IP, ATF7IP2, ATG10, ATG101, ATG12, ATG13, ATG14, ATG16L1, ATG16L2, ATG2B, ATG3, ATG4A, ATG4B, ATG4C, ATG4D, ATG5, ATG7, ATIC, ATL1, ATL2, ATL3, ATM, ATMIN, ATN1,
ATOH7, ATOH8, ATOSA, ATOSB, ATOX1, ATP10A, ATP10D, ATP11A, ATP11B, ATP13A1, ATP13A2, ATP13A3, ATP13A4, ATP13A5, ATP1A1, ATP1A2, ATP1A3, ATP1A4, ATP1B1, ATP1B2, ATP1B3, ATP23, ATP2A1, ATP2A2, ATP2A3,
ATP2B1, ATP2B2, ATP2B4, ATP2C1, ATP2C2, ATP5F1A, ATP5F1B, ATP5F1C, ATP5F1D, ATP5F1E, ATP5MC1, ATP5MC2, ATP5MC3, ATP5ME, ATP5MF, ATP5MF-PTCD1, ATP5MG, ATP5MK, ATP5PB, ATP5PD, ATP5PF, ATP5PO, ATP6AP1L, ATP6AP2, ATP6V0A1,
ATP6V0A2, ATP6V0A4, ATP6V0B, ATP6V0D2, ATP6V0E1, ATP6V0E2, ATP6V1A, ATP6V1B1, ATP6V1B2, ATP6V1C1, ATP6V1C2, ATP6V1D, ATP6V1E1, ATP6V1E2, ATP6V1G1, ATP6V1G2, ATP6V1G2-DDX39B, ATP6V1H, ATP7B, ATP8A1, ATP8A2, ATP8B2, ATP8B3, ATP8B4, ATP9A,
ATP9B, ATPAF1, ATPSCKMT, ATR, ATRAID, ATRIP, ATRNL1, ATXN1, ATXN10, ATXN1L, ATXN2, ATXN2L, ATXN3, ATXN7, ATXN7L1, ATXN7L2, ATXN7L3, AUH, AUNIP, AUP1, AURKA, AURKB, AUTS2, AVIL, AVPI1,
AVPR1B, AXDND1, AXIN1, AXIN2, AXL, AZI2, AZIN1, AZIN2, AZU1, B2M, B3GALNT1, B3GALNT2, B3GALT4, B3GALT5, B3GALT6, B3GAT1, B3GLCT, B3GNT2, B3GNT3, B3GNT4, B3GNT5, B3GNT7, B3GNT8, B4GALNT1, B4GALNT2,
B4GALNT3, B4GALNT4, B4GALT1, B4GALT2, B4GALT3, B4GALT4, B4GALT5, B4GALT6, B4GALT7, B9D1, B9D2, BAALC, BABAM1, BABAM2, BACE2, BACH1, BACH2, BAD, BAG1, BAG2, BAG3, BAG5, BAG6, BAHCC1, BAHD1,
BAIAP2, BAIAP2L1, BAIAP2L2, BAIAP3, BAMBI, BANF1, BANF2, BANK1, BANP, BAP1, BAP18, BARHL2, BARX1, BASP1, BATF, BATF2, BATF3, BAX, BAZ1A, BAZ1B, BAZ2A, BAZ2B, BBC3, BBIP1, BBLN,
BBOF1, BBS1, BBS10, BBS12, BBS2, BBS4, BBS5, BBS9, BBX, BCAM, BCAN, BCAP29, BCAR1, BCAR3, BCAS1, BCAS2, BCAS3, BCAS4, BCAT1, BCAT2, BCDIN3D, BCKDHA, BCKDK, BCL10, BCL11A,
BCL11B, BCL2, BCL2A1, BCL2L1, BCL2L10, BCL2L11, BCL2L13, BCL2L14, BCL2L2, BCL3, BCL6, BCL6B, BCL7A, BCL7B, BCL7C, BCL9, BCO1, BCR, BCS1L, BDH1, BDKRB1, BDNF, BDP1, BEAN1, BECN1,
BEGAIN, BEND2, BEND3, BEND4, BEND5, BEND6, BEND7, BEST1, BEST3, BET1, BET1L, BEX3, BEX4, BFAR, BFSP1, BFSP2, BGLAP, BHLHA15, BHLHA9, BHLHE40, BHLHE41, BHMT, BICD1, BICD2, BICDL1,
BICDL2, BICRAL, BID, BIN1, BIN2, BIN3, BIRC2, BIRC3, BIRC5, BIRC6, BIVM, BKGD, BLCAP, BLK, BLM, BLMH, BLNK, BLOC1S1, BLOC1S2, BLOC1S3, BLOC1S4, BLOC1S5, BLOC1S5-TXNDC5, BLOC1S6, BLTP1,
BLTP2, BLTP3A, BLVRA, BLZF1, BMAL1, BMAL2, BMERB1, BMF, BMI1, BMP1, BMP2K, BMP4, BMP7, BMP8A, BMP8B, BMPER, BMPR1A, BMPR1B, BMS1, BNC1, BNC2, BNIP1, BNIP2, BNIP3, BNIP3L,
BNIPL, BOC, BOD1, BOD1L1, BOLA1, BOLA3, BOLL, BORA, BORCS5, BORCS7, BORCS7-ASMT, BORCS8, BPGM, BPHL, BPI, BPIFA2, BPIFB1, BPIFB4, BPIFB6, BPNT1, BPNT2, BPTF, BRAF, BRAP, BRAT1,
BRCA1, BRCA2, BRCC3, BRD1, BRD2, BRD3, BRD3OS, BRD4, BRD8, BRD9, BRDT, BRF1, BRF2, BRI3, BRI3BP, BRINP1, BRINP2, BRINP3, BRIP1, BRIX1, BRK1, BRME1, BRMS1L, BROX, BRPF3,
BRWD1, BSCL2, BSDC1, BSG, BSND, BST1, BST2, BTAF1, BTBD10, BTBD16, BTBD17, BTBD19, BTBD2, BTBD3, BTBD7, BTBD9, BTD, BTF3, BTF3L4, BTG1, BTG3, BTG4, BTN1A1, BTN2A1, BTN2A2,
BTN3A1, BTN3A3, BTNL9, BTRC, BUB3, BUD13, BUD23, BUD31, BYSL, BZW1, BZW2, C10orf105, C10orf143, C10orf53, C10orf55, C10orf90, C11orf16, C11orf40, C11orf42, C11orf65, C11orf68, C11orf71, C11orf91, C11orf96, C11orf97,
C11orf98, C12orf42, C12orf43, C12orf56, C12orf60, C12orf76, C13orf42, C14orf119, C14orf132, C14orf39, C14orf93, C15orf40, C15orf61, C16orf46, C16orf78, C16orf89, C16orf95, C17orf100, C17orf113, C17orf58, C17orf67, C17orf75, C18orf21, C18orf32, C18orf54,
C19orf12, C19orf25, C19orf33, C19orf38, C19orf47, C19orf48P, C19orf73, C19orf81, C1D, C1GALT1, C1GALT1C1L, C1orf105, C1orf146, C1orf159, C1orf174, C1orf198, C1orf21, C1orf216, C1orf35, C1orf50, C1orf53, C1orf54, C1orf56, C1orf74, C1orf87,
C1orf94, C1QA, C1QB, C1QBP, C1QL1, C1QL3, C1QL4, C1QTNF1, C1QTNF2, C1QTNF3, C1QTNF4, C1QTNF6, C1QTNF7, C1QTNF8, C1QTNF9, C1QTNF9B, C1R, C1RL, C1S, C2, C20orf144, C21orf58, C21orf91, C22orf23, C22orf31,
C22orf39, C22orf42, C22orf46P, C2CD2, C2CD2L, C2CD3, C2CD4B, C2CD5, C2orf15, C2orf42, C2orf69, C2orf76, C2orf78, C2orf81, C3, C3orf38, C3orf62, C3orf70, C3orf85, C4A, C4orf33, C4orf36, C4orf46, C4orf50, C5,
C5AR1, C5orf15, C5orf22, C5orf24, C5orf34, C5orf47, C5orf63, C5orf67, C6, C6orf118, C6orf120, C6orf132, C6orf136, C6orf141, C6orf15, C6orf47, C6orf52, C6orf62, C6orf89, C7, C7orf25, C8orf33, C8orf44, C8orf48, C8orf58,
C8orf74, C8orf76, C8orf88, C9, C9orf57, C9orf78, C9orf85, CA10, CA12, CA13, CA14, CA2, CA3, CA4, CA5A, CA5B, CA9, CAAP1, CAB39, CAB39L, CABCOCO1, CABIN1, CABLES1, CABP1, CABP2,
CABP7, CABYR, CACHD1, CACNA1A, CACNA1B, CACNA1C, CACNA1D, CACNA1E, CACNA1G, CACNA1S, CACNA2D1, CACNA2D4, CACNB1, CACNB2, CACNB3, CACNB4, CACNG2, CACNG4, CACNG5, CACNG7, CACNG8, CACTIN, CACUL1, CACYBP, CAD,
CADM2, CADM3, CADM4, CADPS, CADPS2, CAGE1, CALB1, CALB2, CALCA, CALCOCO1, CALCOCO2, CALD1, CALHM2, CALHM3, CALHM6, CALM1, CALM2, CALM3, CALN1, CALR, CALR3, CALU, CALY, CAMK1D, CAMK2A,
CAMK2B, CAMK2D, CAMK2G, CAMK2N1, CAMK2N2, CAMK4, CAMKMT, CAMKV, CAMLG, CAMSAP1, CAMSAP2, CAMSAP3, CAMTA1, CAMTA2, CAND1, CANT1, CANX, CAP1, CAP2, CAPG, CAPN1, CAPN10, CAPN12, CAPN13, CAPN15,
CAPN2, CAPN3, CAPN5, CAPN7, CAPN8, CAPN9, CAPNS1, CAPRIN1, CAPRIN2, CAPS2, CAPZA1, CAPZA2, CAPZB, CARD10, CARD11, CARD14, CARD19, CARD8, CARD9, CARF, CARHSP1, CARINH, CARM1, CARMIL1, CARMIL2,
CARMIL3, CARNMT1, CARS1, CARS2, CASC3, CASD1, CASK, CASKIN1, CASKIN2, CASP2, CASP4, CASP6, CASP7, CASP8, CASP9, CASQ1, CASQ2, CAST, CASTOR1, CASTOR3P, CASZ1, CAT, CATIP, CATSPER1, CATSPERB,
CATSPERD, CATSPERE, CATSPERG, CATSPERH, CATSPERT, CAV1, CAV2, CAVIN3, CBARP, CBFA2T2, CBFA2T3, CBFB, CBL, CBLB, CBLC, CBLL1, CBR1, CBX1, CBX2, CBX3, CBX4, CBX5, CBX6, CBX7, CBX8,
CBY1, CC2D1A, CC2D2A, CC2D2B, CCAR1, CCAR2, CCDC102A, CCDC102B, CCDC106, CCDC107, CCDC112, CCDC117, CCDC12, CCDC121, CCDC122, CCDC124, CCDC125, CCDC126, CCDC127, CCDC134, CCDC136, CCDC137, CCDC138, CCDC14, CCDC141,
CCDC142, CCDC144NL, CCDC148, CCDC15, CCDC150, CCDC152, CCDC163, CCDC167, CCDC169, CCDC17, CCDC170, CCDC171, CCDC172, CCDC174, CCDC175, CCDC178, CCDC18, CCDC180, CCDC181, CCDC182, CCDC183, CCDC184, CCDC186, CCDC187, CCDC190,
CCDC194, CCDC200, CCDC24, CCDC25, CCDC27, CCDC28A, CCDC28A-AS1, CCDC28B, CCDC3, CCDC30, CCDC33, CCDC34, CCDC38, CCDC39, CCDC40, CCDC42, CCDC43, CCDC47, CCDC51, CCDC57, CCDC59, CCDC6, CCDC61, CCDC62, CCDC66,
CCDC68, CCDC69, CCDC7, CCDC71, CCDC71L, CCDC74B, CCDC77, CCDC78, CCDC80, CCDC81, CCDC82, CCDC83, CCDC85A, CCDC85C, CCDC87, CCDC88A, CCDC88B, CCDC88C, CCDC9, CCDC90B, CCDC91, CCDC92, CCDC93, CCDC97, CCDC9B,
CCER1, CCHCR1, CCK, CCKAR, CCKBR, CCL1, CCL15, CCL15-CCL14, CCL16, CCL17, CCL18, CCL19, CCL22, CCL23, CCL28, CCL3, CCL3L1, CCL4L1, CCL5, CCM2, CCM2L, CCN3, CCN5, CCN6, CCNA1,
CCNB1, CCNB1IP1, CCNB2, CCNC, CCND1, CCND2, CCND3, CCNDBP1, CCNE1, CCNE2, CCNF, CCNG1, CCNG2, CCNH, CCNI, CCNJ, CCNJL, CCNK, CCNL1, CCNL2, CCNO, CCNP, CCNT1, CCNT2, CCNY,
CCNYL1, CCP110, CCPG1, CCR4, CCR6, CCR7, CCR9, CCRL2, CCS, CCSAP, CCSER2, CCT2, CCT3, CCT4, CCT5, CCT6A, CCT6B, CCT7, CCT8, CCZ1, CCZ1B, CD109, CD160, CD163, CD163L1,
CD164, CD164L2, CD180, CD19, CD1E, CD200, CD22, CD226, CD24, CD244, CD247, CD27, CD276, CD28, CD2AP, CD300A, CD300LD, CD300LG, CD33, CD36, CD37, CD3D, CD3G, CD4, CD40,
CD44, CD46, CD47, CD55, CD58, CD59, CD6, CD63, CD68, CD70, CD72, CD74, CD81, CD82, CD8A, CD9, CD99, CDA, CDADC1, CDAN1, CDC123, CDC14B, CDC16, CDC20, CDC20B,
CDC23, CDC25B, CDC25C, CDC26, CDC27, CDC34, CDC37, CDC40, CDC42, CDC42BPA, CDC42BPB, CDC42BPG, CDC42EP1, CDC42EP2, CDC42EP3, CDC42EP4, CDC42SE1, CDC42SE2, CDC45, CDC50A, CDC5L, CDC6, CDC7, CDC73, CDCA2,
CDCA3, CDCA4, CDCA5, CDCA7, CDCA7L, CDCA8, CDH1, CDH10, CDH11, CDH13, CDH15, CDH18, CDH2, CDH22, CDH23, CDH26, CDH3, CDH5, CDH6, CDH9, CDHR1, CDHR2, CDHR3, CDHR4, CDIP1,
CDIPT, CDK1, CDK10, CDK11A, CDK11B, CDK12, CDK13, CDK14, CDK16, CDK17, CDK19, CDK2, CDK20, CDK2AP1, CDK3, CDK4, CDK5, CDK5R1, CDK5RAP1, CDK5RAP2, CDK5RAP3, CDK7, CDK8, CDK9, CDKL1,
CDKL2, CDKL3, CDKL4, CDKL5, CDKN1A, CDKN1B, CDKN1C, CDKN2A, CDKN2AIP, CDKN2C, CDKN3, CDNF, CDO1, CDON, CDPF1, CDR2, CDS1, CDT1, CDV3, CDX2, CDYL, CDYL2, CEACAM1, CEACAM16, CEACAM19,
CEACAM21, CEACAM3, CEACAM4, CEACAM5, CEACAM6, CEACAM7, CEACAM8, CEBPA, CEBPB, CEBPE, CEBPG, CEBPZ, CEBPZOS, CECR2, CELA3A, CELF1, CELF2, CELF3, CELF4, CELF5, CELF6, CELSR1, CELSR2, CELSR3, CEMIP,
CEMIP2, CEMP1, CENATAC, CENPA, CENPB, CENPC, CENPE, CENPF, CENPH, CENPK, CENPL, CENPM, CENPO, CENPP, CENPQ, CENPS, CENPS-CORT, CENPT, CENPU, CENPW, CENPX, CEP112, CEP120, CEP128, CEP131,
CEP135, CEP15, CEP152, CEP162, CEP164, CEP170, CEP170B, CEP19, CEP192, CEP250, CEP290, CEP295, CEP295NL, CEP350, CEP41, CEP55, CEP57, CEP57L1, CEP63, CEP68, CEP70, CEP72, CEP76, CEP78, CEP83,
CEP85, CEP85L, CEP89, CEP95, CEPT1, CERCAM, CERK, CERKL, CERS2, CERS3, CERS4, CERS5, CERS6, CERT1, CES1, CES2, CES4A, CES5A, CETN1, CETN2, CETN3, CETP, CFAP100, CFAP119, CFAP144,
CFAP161, CFAP184, CFAP20, CFAP206, CFAP20DC, CFAP210, CFAP221, CFAP251, CFAP276, CFAP298, CFAP298-TCP10L, CFAP299, CFAP300, CFAP36, CFAP410, CFAP418, CFAP43, CFAP44, CFAP45, CFAP46, CFAP52, CFAP53, CFAP54, CFAP57, CFAP58,
CFAP61, CFAP65, CFAP68, CFAP69, CFAP73, CFAP74, CFAP77, CFAP90, CFAP92, CFAP95, CFAP96, CFAP97, CFAP99, CFB, CFHR5, CFL1, CFL2, CFLAR, CFTR, CGA, CGB2, CGB7, CGGBP1, CGN, CGNL1,
CGREF1, CGRRF1, CH25H, CHAC1, CHAF1A, CHAF1B, CHAT, CHCHD1, CHCHD10, CHCHD2, CHCHD3, CHCHD4, CHCHD5, CHCHD6, CHCHD7, CHD1, CHD1L, CHD2, CHD3, CHD5, CHD6, CHD7, CHD8, CHD9, CHDH,
CHEK1, CHEK2, CHERP, CHFR, CHGA, CHGB, CHIC1, CHIC2, CHID1, CHIT1, CHKA, CHKB, CHKB-CPT1B, CHLSN, CHML, CHMP1A, CHMP1B, CHMP2A, CHMP2B, CHMP3, CHMP4B, CHMP4C, CHMP5, CHMP7, CHN1,
CHN2, CHODL, CHORDC1, CHP1, CHPF, CHPT1, CHRAC1, CHRD, CHRDL2, CHRM3, CHRNA1, CHRNA10, CHRNA2, CHRNA3, CHRNA4, CHRNA5, CHRNA6, CHRNA7, CHRNA9, CHRNB1, CHRNB2, CHRNB4, CHRNG, CHST10, CHST11,
CHST12, CHST14, CHST15, CHST2, CHST4, CHST6, CHST8, CHST9, CHSY1, CHSY3, CHTF8, CHTOP, CHUK, CHURC1, CHURC1-FNTB, CIAO1, CIAO2A, CIAO2B, CIART, CIB3, CIB4, CIBAR1, CIC, CIDEA, CIDEB,
CIDEC, CIITA, CILK1, CILP, CIMAP1D, CIMIP1, CIMIP2B, CIMIP2C, CIMIP5, CIMIP6, CINP, CIP2A, CIPC, CIRBP, CIRSR, CISD1, CISD2, CIT, CITED1, CITED2, CIZ1, CKAP2, CKAP2L, CKAP4, CKAP5,
CKB, CKLF, CKLF-CMTM1, CKMT2, CKS2, CLASP1, CLASP2, CLASRP, CLBA1, CLC, CLCC1, CLCN1, CLCN2, CLCN3, CLCN5, CLCN6, CLCN7, CLCNKA, CLDN11, CLDN12, CLDN14, CLDN16, CLDN18, CLDN23, CLDN25,
CLDN3, CLDN4, CLDN5, CLDN6, CLDN7, CLDND1, CLEC10A, CLEC16A, CLEC17A, CLEC18B, CLEC19A, CLEC1A, CLEC20A, CLEC2D, CLEC2L, CLEC3A, CLEC4C, CLEC4D, CLEC4F, CLEC4G, CLEC4M, CLEC9A, CLHC1, CLIC1, CLIC4,
CLIC5, CLIC6, CLIP1, CLIP2, CLIP3, CLIP4, CLK1, CLK2, CLK3, CLK4, CLMB, CLMN, CLN3, CLN5, CLN6, CLN8, CLNS1A, CLOCK, CLP1, CLPB, CLPP, CLPS, CLPSL1, CLPTM1, CLPTM1L,
CLPX, CLRN1, CLRN2, CLSPN, CLSTN1, CLSTN2, CLSTN3, CLTA, CLTB, CLTC, CLTCL1, CLU, CLUH, CLUL1, CLVS1, CLVS2, CLYBL, CMAS, CMBL, CMC1, CMIP, CMKLR1, CMPK2, CMSS1, CMTM1,
CMTM2, CMTM3, CMTM4, CMTM7, CMTM8, CMTR2, CMYA5, CNBD2, CNDP1, CNDP2, CNEP1R1, CNGA1, CNGA4, CNGB1, CNIH1, CNIH2, CNIH3, CNIH4, CNKSR1, CNKSR3, CNN3, CNNM1, CNNM2, CNNM3, CNNM4,
CNOT1, CNOT10, CNOT11, CNOT12, CNOT2, CNOT3, CNOT4, CNOT6, CNOT6L, CNOT7, CNOT8, CNOT9, CNP, CNPPD1, CNPY4, CNR1, CNRIP1, CNST, CNTD1, CNTFR, CNTN1, CNTN2, CNTN5, CNTNAP2, CNTNAP3,
CNTNAP3B, CNTNAP4, CNTNAP5, CNTRL, CNTROB, COA1, COA3, COA4, COA5, COA6, COA7, COA8, COASY, COBL, COBLL1, COCH, COG1, COG2, COG4, COG5, COG6, COIL, COL12A1, COL13A1, COL14A1,
COL16A1, COL17A1, COL18A1, COL19A1, COL1A1, COL1A2, COL21A1, COL22A1, COL23A1, COL24A1, COL25A1, COL26A1, COL27A1, COL2A1, COL4A1, COL4A2, COL4A4, COL6A1, COL6A2, COL8A1, COL8A2, COL9A1, COL9A2, COLEC11, COLEC12,
COLGALT1, COLGALT2, COLQ, COMMD1, COMMD10, COMMD2, COMMD3, COMMD3-BMI1, COMMD4, COMMD5, COMMD6, COMMD7, COMMD8, COMMD9, COMP, COMT, COP1, COPA, COPB1, COPB2, COPE, COPG1, COPG2, COPRS, COPS2,
COPS5, COPS6, COPS7A, COPS7B, COPS8, COPZ1, COPZ2, COQ10A, COQ10B, COQ2, COQ3, COQ4, COQ5, COQ6, COQ8B, COQ9, CORIN, CORO1A, CORO1B, CORO1C, CORO2A, CORO2B, CORO6, CORO7, CORO7-PAM16,
CORT, COTL1, COX10, COX11, COX14, COX15, COX16, COX17, COX18, COX19, COX20, COX4I1, COX5A, COX5B, COX6A1, COX6A2, COX6B1, COX6B2, COX6C, COX7A2, COX7A2L, COX7C, COX8C, COXFA4, COXFA4L3,
CPA1, CPA3, CPA5, CPA6, CPAMD8, CPAP, CPB1, CPD, CPEB1, CPEB3, CPEB4, CPED1, CPLANE1, CPLX1, CPLX2, CPM, CPN1, CPN2, CPNE1, CPNE2, CPNE3, CPNE4, CPNE5, CPNE7, CPNE8,
CPOX, CPPED1, CPQ, CPSF3, CPSF4, CPSF4L, CPSF6, CPSF7, CPT1A, CPT1C, CPTP, CPVL, CR1, CR1L, CRABP1, CRACD, CRACDL, CRACR2A, CRADD, CRAMP1, CRAT, CRB2, CRB3, CRBN, CRCP,
CREB1, CREB3, CREB3L2, CREB3L3, CREB3L4, CREB5, CREBBP, CREBL2, CREBRF, CREBZF, CREG1, CREG2, CRELD1, CRELD2, CREM, CRHBP, CRHR1, CRHR2, CRIM1, CRIP1, CRIP2, CRIP3, CRIPAK, CRIPT, CRIPTO,
CRISP2, CRISPLD1, CRISPLD2, CRKL, CRLF1, CRLF3, CRLS1, CRMP1, CRNKL1, CROCC, CROT, CRPPA, CRTAC1, CRTC2, CRTC3, CRY1, CRY2, CRYAB, CRYBA1, CRYBB1, CRYBB2, CRYBB3, CRYBG1, CRYBG2, CRYBG3,
CRYM, CRYZ, CRYZL1, CS, CSAD, CSAG1, CSDC2, CSE1L, CSF1, CSF1R, CSF2RA, CSF2RB, CSF3R, CSGALNACT1, CSH2, CSHL1, CSK, CSKMT, CSMD1, CSMD2, CSMD3, CSNK1A1, CSNK1D, CSNK1E, CSNK1G1,
CSNK1G2, CSNK1G3, CSNK2A2, CSNK2B, CSPG4, CSPG5, CSPP1, CSRNP2, CSRP1, CSRP2, CST8, CSTF1, CSTF2T, CSTF3, CSTPP1, CT62, CTAGE1, CTBP1, CTBP2, CTBS, CTC1, CTCF, CTCFL, CTDNEP1, CTDP1,
CTDSP1, CTDSP2, CTDSPL, CTDSPL2, CTF1, CTH, CTHRC1, CTIF, CTNNA1, CTNNA2, CTNNB1, CTNNBIP1, CTNNBL1, CTNND1, CTNND2, CTNS, CTPS1, CTR9, CTRC, CTSA, CTSB, CTSC, CTSD, CTSE, CTSF,
CTSH, CTSL, CTSS, CTSV, CTSZ, CTTN, CTTNBP2, CTTNBP2NL, CTU2, CTXN2, CTXND1, CTXND2, CUEDC1, CUL1, CUL2, CUL3, CUL5, CUL7, CUL9, CUTA, CUTC, CUX1, CUX2, CWC27, CWF19L1,
CXADR, CXCL1, CXCL11, CXCL16, CXCL2, CXCL3, CXCL5, CXCL6, CXCR6, CXXC1, CXXC4, CXXC5, CYB561, CYB561A3, CYB561D1, CYB5A, CYB5B, CYB5D1, CYB5D2, CYB5R1, CYB5R3, CYB5R4, CYB5R5, CYBA, CYBC1,
CYBRD1, CYC1, CYCS, CYFIP1, CYFIP2, CYLD, CYP11A1, CYP11B1, CYP19A1, CYP1A1, CYP1B1, CYP21A2, CYP24A1, CYP26A1, CYP26B1, CYP26C1, CYP27A1, CYP27B1, CYP27C1, CYP2A13, CYP2A7, CYP2B6, CYP2D6, CYP2D7, CYP2E1,
CYP2F1, CYP2J2, CYP2R1, CYP2S1, CYP2U1, CYP39A1, CYP3A43, CYP46A1, CYP4A11, CYP4A22, CYP4B1, CYP4F11, CYP4F12, CYP4F2, CYP4F22, CYP4F3, CYP4F8, CYP51A1, CYP7B1, CYREN, CYRIB, CYS1, CYTH1, CYTH2, CYTH3,
CYTH4, CYTL1, CYYR1, CZIB, D2HGDH, DAAM1, DAAM2, DAB1, DAB2, DAB2IP, DACH1, DACT1, DAD1, DAG1, DAGLB, DALRD3, DAO, DAP, DAP3, DAPK1, DAPK2, DAPK3, DAPL1, DARS1, DARS2,
DAW1, DAXX, DAZAP1, DAZAP2, DBF4, DBF4B, DBI, DBN1, DBNDD1, DBNDD2, DBNL, DBP, DBR1, DBT, DBX1, DCAF10, DCAF11, DCAF12, DCAF13, DCAF15, DCAF16, DCAF17, DCAF4, DCAF4L2, DCAF6,
DCAF7, DCAF8, DCAF8L1, DCAKD, DCBLD1, DCBLD2, DCC, DCD, DCDC2, DCDC2C, DCLK1, DCLRE1A, DCLRE1B, DCLRE1C, DCP1B, DCP2, DCST2, DCSTAMP, DCTD, DCTN1, DCTN2, DCTN3, DCTN4, DCTN5, DCTN6,
DCTPP1, DCUN1D1, DCUN1D2, DCUN1D3, DCUN1D4, DCUN1D5, DCXR, DDB1, DDB2, DDC, DDHD1, DDHD2, DDI1, DDIAS, DDIT3, DDN, DDO, DDR1, DDX1, DDX10, DDX11, DDX17, DDX18, DDX19A, DDX19B,
DDX20, DDX21, DDX23, DDX24, DDX25, DDX27, DDX28, DDX31, DDX39A, DDX39B, DDX3X, DDX4, DDX41, DDX42, DDX43, DDX46, DDX47, DDX49, DDX5, DDX50, DDX52, DDX54, DDX55, DDX56, DDX59,
DDX6, DDX60L, DEAF1, DECR1, DECR2, DEDD, DEDD2, DEF8, DEFA5, DEFB1, DEFB124, DEFB129, DEFB131B, DEGS1, DEGS2, DEK, DELE1, DEMA1, DENND10, DENND11, DENND1A, DENND1B, DENND1C, DENND2A, DENND2B,
DENND2C, DENND2D, DENND3, DENND4A, DENND4B, DENND4C, DENND5A, DENND5B, DENND6A, DENR, DEPDC1, DEPDC1B, DEPDC4, DEPDC5, DEPDC7, DEPP1, DEPTOR, DERA, DERL1, DERL2, DERL3, DERPC, DESI1, DESI2, DET1,
DEUP1, DFFA, DGAT1, DGAT2, DGCR2, DGCR6L, DGCR8, DGKA, DGKB, DGKD, DGKE, DGKG, DGKH, DGKI, DGKQ, DGKZ, DGLUCY, DGUOK, DHCR7, DHDDS, DHDH, DHFR, DHFR2, DHODH, DHPS,
DHRS1, DHRS11, DHRS12, DHRS13, DHRS2, DHRS3, DHRS4, DHRS4L2, DHRS7, DHRS7B, DHRS7C, DHRS9, DHTKD1, DHX15, DHX16, DHX29, DHX30, DHX32, DHX33, DHX35, DHX36, DHX37, DHX38, DHX40, DHX57,
DHX58, DHX9, DIABLO, DIAPH1, DIAPH2, DIAPH3, DICER1, DIDO1, DIO1, DIO2, DIP2A, DIP2B, DIP2C, DIPK1A, DIPK1B, DIPK1C, DIPK2A, DIRAS1, DIRAS2, DIRAS3, DIS3, DIS3L, DIS3L2, DISC1, DIXDC1,
DKC1, DKFZp313A047, DKK3, DKKL1, DLAT, DLC1, DLD, DLEC1, DLEU1, DLEU7, DLG1, DLG2, DLG3, DLG4, DLG5, DLGAP1, DLGAP2, DLGAP3, DLGAP4, DLGAP5, DLL1, DLL3, DLL4, DLST, DLX1,
DLX3, DLX4, DLX6, DMAC2, DMAC2L, DMAP1, DMBX1, DMC1, DMGDH, DMKN, DMPK, DMRT2, DMRTA2, DMTF1, DMTN, DMWD, DMXL1, DMXL2, DNA2, DNAAF1, DNAAF10, DNAAF11, DNAAF19, DNAAF2, DNAAF4,
DNAAF5, DNAAF6, DNAAF9, DNAH1, DNAH10, DNAH11, DNAH14, DNAH17, DNAH2, DNAH3, DNAH5, DNAH6, DNAH7, DNAH8, DNAH9, DNAI1, DNAI2, DNAI3, DNAI4, DNAI7, DNAJA2, DNAJA3, DNAJA4, DNAJB1, DNAJB11,
DNAJB12, DNAJB13, DNAJB2, DNAJB4, DNAJB5, DNAJB6, DNAJB9, DNAJC10, DNAJC11, DNAJC12, DNAJC13, DNAJC14, DNAJC18, DNAJC19, DNAJC2, DNAJC21, DNAJC22, DNAJC24, DNAJC25, DNAJC25-GNG10, DNAJC28, DNAJC3, DNAJC30, DNAJC5, DNAJC5B,
DNAJC5G, DNAJC6, DNAJC7, DNAJC9, DNAL1, DNASE1, DNASE1L3, DNASE2, DNHD1, DNLZ, DNM1, DNM1L, DNM2, DNM3, DNMBP, DNMT1, DNMT3A, DNMT3B, DNPEP, DNPH1, DNTT, DNTTIP1, DNTTIP2, DOC2A, DOC2B,
DOCK1, DOCK2, DOCK3, DOCK4, DOCK5, DOCK6, DOCK7, DOCK8, DOCK9, DOHH, DOK1, DOK2, DOK3, DOK5, DOK6, DONSON, DOP1A, DOP1B, DORIP1, DPAGT1, DPCD, DPEP1, DPEP2, DPF1, DPF2,
DPF3, DPH1, DPH2, DPH3, DPH5, DPH6, DPM1, DPM3, DPP3, DPP4, DPP6, DPP7, DPP8, DPP9, DPPA5, DPY19L1, DPY19L2, DPY19L4, DPY30, DPYD, DPYS, DPYSL2, DPYSL3, DPYSL4, DPYSL5,
DR1, DRAM1, DRAM2, DRAP1, DRC10, DRC11, DRC11L, DRC2, DRC3, DRC4, DRC5, DRC7, DRC8, DRC9, DRD1, DRD2, DRG1, DRGX, DRICH1, DROSHA, DSC2, DSCAM, DSCC1, DSCR4, DSCR8,
DSE, DSG1, DSG2, DSN1, DSP, DST, DSTYK, DTD1, DTD2, DTL, DTNA, DTNB, DTNBP1, DTWD1, DTWD2, DTX1, DTX2, DTX3, DTX3L, DTX4, DTYMK, DUOX1, DUOX2, DUOXA1, DUS1L,
DUS2, DUS3L, DUS4L, DUSP1, DUSP10, DUSP11, DUSP13B, DUSP14, DUSP15, DUSP16, DUSP18, DUSP2, DUSP22, DUSP23, DUSP29, DUSP3, DUSP4, DUSP5, DUSP6, DUSP7, DUSP8, DUSP9, DUT, DVL1, DVL2,
DVL3, DXO, DYDC1, DYM, DYNC1H1, DYNC1I1, DYNC1I2, DYNC1LI1, DYNC1LI2, DYNC2H1, DYNC2I1, DYNC2I2, DYNC2LI1, DYNLL1, DYNLL2, DYNLRB2, DYNLT2, DYNLT2B, DYNLT4, DYRK1A, DYRK1B, DYRK3, DYRK4, DYSF, DZANK1,
DZIP1, DZIP1L, DZIP3, E2F2, E2F4, E2F5, E2F6, E2F7, E2F8, E4F1, EAF1, EAF2, EAPP, EARS2, EBAG9, EBF1, EBF2, EBF3, EBF4, EBI3, EBNA1BP2, EBPL, ECD, ECE1, ECE2
